GO term: chemokine (C-X-C motif) ligand 12 signaling pathway
Species: Gallus gallus
Database: Gene Ontology annotations
Description: The series of molecular signals initiated by the binding of the chemokine CXCL12 to its receptor on the surface of a target cell, and ending with the regulation of a downstream cellular process, e.g. transcription.
Identifier: GO:0038146
Synonyms: CXCL12 signaling pathway; SDF1 signaling pathway; stromal cell-derived factor-1 signaling pathway
Parent terms: is a chemokine-mediated signaling pathway
Child terms with annotated genes: CXCL12-activated CXCR4 signaling pathway (3)
Aspect: biological process
Evidence codes: IEA electronic annotation

Genes annotated directly (1):
- STK39 (serine/threonine kinase 39): involved in, IEA

Further genes annotated to more specific terms (3):
ENTREP1, WBP1L, CXCR4
